Organism: Mus musculus
Source: Alliance of Genome Resources disease annotations
Evidence codes: IEA electronic annotation

Associated genes (1):
- Alb (albumin): implicated via orthology, IEA based on ALB (Hsa) | marker via orthology, IEA based on ALB (Hsa)

Further genes annotated to more specific terms (4):
Ncoa1 Thra Thrb Ttr

Disease: hyperthyroxinemia
A thyroid gland disease that is characterized by elevated thyroxine levels in the blood.
Identifier: DOID:2855
Synonyms: hyperthyroxinemias
Parent terms: is a thyroid gland disease
Child terms with annotated genes: dystransthyretinemic hyperthyroxinemia (1); thyroid hormone resistance syndrome (3)
